Conjunctivochalasis
Homo sapiens, Harmonizome dataset DisGeNET Gene-Disease Associations

Link: https://www.disgenet.org/browser/0/1/0/C0878693
Set type: disease
Association: gene-disease associations curated from genetic association studies
Measurement: genetic association by data aggregation from genome-wide association and other genetic association studies

Genes (9):
- FBLN5 (fibulin 5)
- IL1B (interleukin 1 beta)
- MMP1 (matrix metallopeptidase 1)
- MMP2 (matrix metallopeptidase 2)
- MMP3 (matrix metallopeptidase 3)
- MMP9 (matrix metallopeptidase 9)
- TIMP1 (TIMP metallopeptidase inhibitor 1)
- TIMP3 (TIMP metallopeptidase inhibitor 3)
- TNF (tumor necrosis factor)
